Organism: Homo sapiens
Source: Rat Genome Database disease ontology annotations
Evidence codes: IAGP association of genotype and phenotype; IEP expression pattern

Genes annotated directly (4):
- BCL10 (BCL10 immune signaling adaptor): IAGP from OMIM
- HLA-DQA1 (major histocompatibility complex, class II, DQ alpha 1): treatment, IAGP PMID:16234023
- CXCR4 (C-X-C motif chemokine receptor 4): IEP PMID:27544389
- BIRC3 (baculoviral IAP repeat containing 3): treatment, IAGP PMID:21465313

Disease: extranodal marginal zone lymphoma of mucosa-associated lymphoid tissue
A marginal zone B-cell lymphoma that has material basis in mucosal tissue involved in antibody production.
Identifier: DOID:0050909
Synonyms: LYMPHOMA, MUCOSA-ASSOCIATED LYMPHOID TYPE; Lymphoma of Mucosa Associated Lymphoid Tissue; MALT lymphoma; MALT lymphoma of the dura; MALT LYMPHOMA, SOMATIC; mucosa associated lymphoid tissue lymphoma
Parent terms: is a marginal zone lymphoma
